# autosomal recessive intellectual developmental disorder

Organism: Rattus norvegicus
Source: Rat Genome Database disease ontology annotations
Evidence codes: ISO sequence orthology; ISS sequence or structural similarity

A intellectual disability characterized by an autosomal recessive inheritance pattern.

Genes annotated directly (7):
- Trappc9 (trafficking protein particle complex subunit 9): ISO from ClinVar
- Eefsec (eukaryotic elongation factor, selenocysteine-tRNA-specific): ISO from ClinVar PMID:25741868
- Crbn (cereblon): ISS from MouseDO
- Nsun2 (NOP2/Sun RNA methyltransferase 2): ISO from ClinVar PMID:22541559
- Mroh6 (maestro heat-like repeat family member 6): ISO from ClinVar PMID:30787422
- Lhfpl5 (LHFPL tetraspan subfamily member 5): ISO from ClinVar PMID:27148795
- Cc2d1a (coiled-coil and C2 domain containing 1A): ISO from ClinVar PMID:25066123

Further genes annotated to more specific terms (117):
- Adat3 (adenosine deaminase, tRNA-specific 3)
- Alkbh8 (alkB homolog 8, tRNA methyltransferase)
- Anapc2 (anaphase promoting complex subunit 2)
- Ank3 (ankyrin 3)
- Apc2 (APC regulator of WNT signaling pathway 2)
- Ascc3 (activating signal cointegrator 1 complex subunit 3)
- Atp9a (ATPase phospholipid transporting 9A)
- Cacna2d2 (calcium voltage-gated channel auxiliary subunit alpha2delta 2)
- Camk2a (calcium/calmodulin-dependent protein kinase II alpha)
- Casp2 (caspase 2)
- Cdk10 (cyclin-dependent kinase 10)
- Cep104 (centrosomal protein 104)
- Chd1 (chromodomain helicase DNA binding protein 1)
- Cradd (CARD and death domain containing adaptor protein)
- Edc3 (enhancer of mRNA decapping 3)
- Eef1d (eukaryotic translation elongation factor 1 delta)
- Eif3f (eukaryotic translation initiation factor 3, subunit F)
- Eipr1 (EARP complex and GARP complex interacting protein 1)
- Elac2 (elaC ribonuclease Z 2)
- Elfn1 (extracellular leucine-rich repeat and fibronectin type III domain containing 1)
- Elp2 (elongator acetyltransferase complex subunit 2)
- Epg5 (ectopic P-granules 5 autophagy tethering factor)
- Fam177a1 (family with sequence similarity 177, member A1)
- Fbxo31 (F-box protein 31)
- Ferry3 (FERRY endosomal RAB5 effector complex subunit 3)
- Flvcr1 (FLVCR choline and heme transporter 1)
- Fmn2 (formin 2)
- Gemin4 (gem (nuclear organelle) associated protein 4)
- Gemin5 (gem (nuclear organelle) associated protein 5)
- Gon4l (gon-4 like)
- Gpt2 (glutamic--pyruvic transaminase 2)
- Gria1 (glutamate ionotropic receptor AMPA type subunit 1)
- Grik2 (glutamate ionotropic receptor kainate type subunit 2)
- Grin1 (glutamate ionotropic receptor NMDA type subunit 1)
- Gtf3c3 (general transcription factor IIIC subunit 3)
- Gtpbp3 (GTP binding protein 3)
- Heatr5b (HEAT repeat containing 5B)
- Herc2 (HECT and RLD domain containing E3 ubiquitin protein ligase 2)
- Hnmt (histamine N-methyltransferase)
- Impa1 (inositol monophosphatase 1)
- Ints11 (integrator complex subunit 11)
- Jkamp (JNK1/MAPK8-associated membrane protein)
- Kcnma1 (potassium calcium-activated channel subfamily M alpha 1)
- Kdm5b (lysine demethylase 5B)
- Kics2 (KICSTOR subunit 2)
- Kiz (kizuna centrosomal protein)
- Kptn (kaptin (actin binding protein))
- Lingo1 (leucine rich repeat and Ig domain containing 1)
- Lins1 (lines homolog 1)
- Lman2l (lectin, mannose-binding 2-like)
- Lsm1 (LSM1 homolog, mRNA degradation associated)
- Man1b1 (mannosidase, alpha, class 1B, member 1)
- Mboat7 (membrane bound acylglycerophosphatidylinositol O-acyltransferase MBOAT7)
- Med23 (mediator complex subunit 23)
- Mettl23 (methyltransferase 23, arginine)
- Mettl5 (methyltransferase 5, N6-adenosine)
- Naa20 (N(alpha)-acetyltransferase 20, NatB catalytic subunit)
- Nav3 (neuron navigator 3)
- Ndst1 (N-deacetylase and N-sulfotransferase 1)
- Nsun6 (NOP2/Sun RNA methyltransferase 6)
- Pan2 (poly(A) specific ribonuclease subunit PAN2)
- Pgap1 (post-GPI attachment to proteins inositol deacylase 1)
- Pgap2 (post-GPI attachment to proteins 2)
- Pgap3 (post-GPI attachment to proteins phospholipase 3)
- Pgbd5 (piggyBac transposable element derived 5)
- Pidd1 (p53-induced death domain protein 1)
- Pigc (phosphatidylinositol glycan anchor biosynthesis, class C)
- Pigg (phosphatidylinositol glycan anchor biosynthesis, class G)
- Pigl (phosphatidylinositol glycan anchor biosynthesis, class L)
- Pigo (phosphatidylinositol glycan anchor biosynthesis, class O)
- Pigv (phosphatidylinositol glycan anchor biosynthesis, class V)
- Pigw (phosphatidylinositol glycan anchor biosynthesis, class W)
- Pigy (phosphatidylinositol glycan anchor biosynthesis, class Y)
- Ppp2r5c (protein phosphatase 2, regulatory subunit B', gamma)
- Prss12 (serine protease 12)
- Psmc1 (proteasome 26S subunit, ATPase 1)
- Pus3 (pseudouridine synthase 3)
- Pus7 (pseudouridine synthase 7)
- Rab5c (RAB5C, member RAS oncogene family)
- Rbl2 (RB transcriptional corepressor like 2)
- Rbsn (rabenosyn, RAB effector)
- Rps6kc1 (ribosomal protein S6 kinase C1)
- Rsrc1 (arginine and serine rich coiled-coil 1)
- Rusc2 (RUN and SH3 domain containing 2)
- Sars1 (seryl-tRNA synthetase 1)
- Scamp5 (secretory carrier membrane protein 5)
- Sgsm3 (small G protein signaling modulator 3)
- Shank3 (SH3 and multiple ankyrin repeat domains 3)
- Slc1a4 (solute carrier family 1 member 4)
- Slc6a17 (solute carrier family 6 member 17)
- Snx27 (sorting nexin 27)
- Spout1 (SPOUT domain containing methyltransferase 1)
- St3gal3 (ST3 beta-galactoside alpha-2,3-sialyltransferase 3)
- Taf13 (TATA-box binding protein associated factor 13)
- Taf2 (TATA-box binding protein associated factor 2)
- Tbcd (tubulin folding cofactor D)
- Tbck (TBC1 domain containing kinase)
- Tbxt (T-box transcription factor T)
- Tecr (trans-2,3-enoyl-CoA reductase)
- Tiam1 (TIAM Rac1 associated GEF 1)
- Tmx2 (thioredoxin-related transmembrane protein 2)
- Tnik (TRAF2 and NCK interacting kinase)
- Tnk1 (tyrosine kinase, non-receptor, 1)
- Tpr (translocated promoter region, nuclear basket protein)
- Trappc12 (trafficking protein particle complex subunit 12)
- Trappc6b (trafficking protein particle complex subunit 6B)
- Trmt1 (tRNA methyltransferase 1)
- Tti2 (TELO2 interacting protein 2)
- Tusc3 (tumor suppressor candidate 3)
- Ufc1 (ubiquitin-fold modifier conjugating enzyme 1)
- Unc13a (unc-13 homolog A)
- Vars1 (valyl-tRNA synthetase 1)
- Wars2 (tryptophanyl tRNA synthetase 2 (mitochondrial))
- Washc4 (WASH complex subunit 4)
- Wdr11 (WD repeat domain 11)
- Zbtb11 (zinc finger and BTB domain containing 11)
- Zc3h14 (zinc finger CCCH type containing 14)

Identifier: DOID:0060308
Synonyms: autosomal recessive mental retardation; autosomal recessive non-syndromic intellectual disability; autosomal recessive non-syndromic mental retardation
Parent terms: is a autosomal recessive disease; is a intellectual disability
Child terms with annotated genes: neurodevelopmental disorder with microcephaly, absent speech, and hypotonia (1); neurodevelopmental disorder with seizures and impaired intellectual and language development (1); neurodevelopmental disorder with parkinsonism or other movement abnormalities (1); Damseh-Danson neurodevelopmental disorder (1); neurodevelopmental disorder with microcephaly, epilepsy, and brain atrophy (2); infantile hypotonia with psychomotor retardation and characteristic facies-3 (1); autosomal recessive intellectual developmental disorder 82 (1); autosomal recessive intellectual developmental disorder 83 (1); Brunet-Wagner neurodevelopmental syndrome (1); Kariminejad neurodevelopmental syndrome (1); neurodevelopmental disorder with hypotonia, epilepsy, and absent speech (1); autosomal recessive intellectual developmental disorder 78 (1); autosomal recessive intellectual developmental disorder 79 (1); autosomal recessive intellectual developmental disorder 80 with variant lissencephaly (1); autosomal recessive intellectual developmental disorder 81 (1); autosomal recessive intellectual developmental disorder 84 (1); neurodevelopmental disorder with spasticity and poor growth (1); early onset progressive encephalopathy with brain atrophy and thin corpus callosum (1); hyperphosphatasia with impaired intellectual development syndrome (7); neurodevelopmental disorder with cerebellar atrophy and motor dysfunction (1); neurodevelopmental disorder with language delay and seizures (1); spastic tetraplegia, thin corpus callosum, and progressive microcephaly (1); neurodevelopmental disorder with spastic paraplegia and microcephaly (1); neurodevelopmental disorder with seizures, hypotonia, and variable spasticity (1); neurodevelopmental disorder with spasticity, thin corpus callosum, and decreased brain white matter (1); developmental delay with variable cardiac and renal congenital anomalies and dysmorphic facies (1); Al Kaissi syndrome (1); autosomal recessive neurodevelopmental disorder with or without hyperkinetic movements and seizures (1); cerebellar atrophy, developmental delay, and seizures (1); cerebellar atrophy with seizures and variable developmental delay (2); early-onset progressive encephalopathy with brain atrophy and spasticity (1); mitochondrial neurodevelopmental disorder with abnormal movements and lactic acidosis, with or without seizures (3); neurodevelopmental disorder with microcephaly, ataxia, and seizures (1); neurodevelopmental disorder with microcephaly, seizures, and cortical atrophy (1); Dursun-Ozgul neurodevelopmental syndrome (1); FICUS syndrome (1); Li-Takada-Miyake syndrome (1); neurodevelopmental disorder with dysmorphic facies, brain anomalies, and seizures (1); neurodevelopmental disorder with poor growth, seizures, and brain abnormalities (1); neurodevelopmental disorder with poor or absent speech, dysmorphic facies, and behavioral abnormalities (1); neurodevelopmental disorder with progressive spasticity and brain abnormalities (1); neurodevelopmental disorder with thin corpus callosum, hypotonia, and absent language (1); neurodevelopmental disorder with white matter abnormalities and gait disturbance (1); neurodevelopmental disorder with microcephaly, cortical malformations, and spasticity (1); autosomal recessive intellectual developmental disorder 61 (1); autosomal recessive intellectual developmental disorder 72 (1); Rafiq syndrome (1); autosomal recessive intellectual developmental disorder 13 (1); neurodevelopmental disorder with brain abnormalities, poor growth, and dysmorphic facies (1); autosomal recessive intellectual developmental disorder 1 (1); autosomal recessive intellectual developmental disorder 2 (1); autosomal recessive intellectual developmental disorder 3 (1); autosomal recessive intellectual developmental disorder 12 (1); autosomal recessive intellectual developmental disorder 5 (1); autosomal recessive intellectual developmental disorder 6 (1); autosomal recessive intellectual developmental disorder 7 (1); autosomal recessive intellectual developmental disorder 14 (1); autosomal recessive intellectual developmental disorder 18 (1); autosomal recessive intellectual developmental disorder 27 (1); autosomal recessive intellectual developmental disorder 34 (1)
